RPS20
Homo sapiens, miEAA, NPInter mature

microRNAs (35):
- hsa-miR-1207-3p
- hsa-miR-1228-3p
- hsa-miR-129-5p
- hsa-miR-135b-5p
- hsa-miR-141-3p
- hsa-miR-144-3p
- hsa-miR-155-3p
- hsa-miR-194-3p
- hsa-miR-200a-3p
- hsa-miR-3064-3p
- hsa-miR-3160-3p
- hsa-miR-3163
- hsa-miR-320b
- hsa-miR-320c
- hsa-miR-320d
- hsa-miR-323a-3p
- hsa-miR-34a-3p
- hsa-miR-34b-3p
- hsa-miR-362-3p
- hsa-miR-362-5p
- hsa-miR-425-5p
- hsa-miR-431-5p
- hsa-miR-4329
- hsa-miR-4429
- hsa-miR-485-3p
- hsa-miR-490-3p
- hsa-miR-500a-3p
- hsa-miR-500b-5p
- hsa-miR-510-5p
- hsa-miR-543
- hsa-miR-548c-3p
- hsa-miR-548q
- hsa-miR-612
- hsa-miR-6835-3p
- hsa-miR-9-5p
